# NKTR

Organism: Homo sapiens
Source: Harmonizome dataset Pathway Commons Protein-Protein Interactions
Set type: interacting protein
Association: protein-protein associations from low-throughput or high-throughput protein-protein interaction data
Measurement: association by data aggregation

natural killer cell triggering receptor. This gene encodes a membrane-anchored protein with a hydrophobic amino terminal domain and a cyclophilin-like PPIase domain. It is present on the surface of natural killer cells and facilitates their binding to targets. Its expression is regulated by IL2 activation of the cells. [provided by RefSeq, Jul 2008] (NCBI Entrez Gene Database, 4820)

Genes (206):
ACTB, ACTBL2, ACTG2, ALYREF, ANXA2, AP2A1, AP2B1, AP3D1, ARHGAP21, ARHGEF6, ARPC5L, ARR3, ARRB1, ARRB2, BCLAF1, BOLA2, C1QBP, CALM1, CAMK2D, CAPN1, CAPZA1, CAPZA2, CCT6A, CDK13, CDK3,
CDK7, CFL1, CHUK, CLIC1, CLNS1A, CLTA, CLTB, COPRS, CPNE1, CSNK1A1L, CSNK2A1, CTNNA1, CTNND1, CTPS1, CTTN, DBN1, DCD, DDX1, DDX3X, DGKE, DGKZ, DHX15, DKC1, DYNC1H1, EEF1A2,
EEF2, EFTUD2, EIF2AK4, EIF4B, ELAVL1, ERH, FASN, FBL, FLNA, G3BP2, GAPDH, GSN, H1-1, H1-10, H2AC21, H2BC17, HDAC2, HNF4A, HNRNPA0, HNRNPA1, HNRNPC, HNRNPD, HNRNPF, HNRNPH1, HNRNPH2,
HNRNPK, HNRNPM, HNRNPR, HNRNPU, HSP90AB1, HSPA1B, HSPA1L, HSPA5, HSPA8, HTATSF1, IGF2BP1, ILF3, KCNAB1, LBR, LEO1, LIMA1, MAP1B, MAPK1, MAPK14, MCM3, MOB1A, MYH10, MYH9, MYL6, MYO1C,
NAA10, NAP1L1, NOLC1, NONO, NOP10, NOP56, NPM1, NRF1, NUCLEOLIN, P4HB, PABPC1, PABPC3, PABPC4, PFKFB3, PKM, POLR1A, POLR1B, POLR1F, POTEKP, PPM1A, PPM1B, PPP1R12A, PPP2R1A, PRMT1, PRMT5,
PTBP1, RAB11FIP5, RANGAP1, RBM10, RNPS1, RPL12, RPL14, RPL15, RPL18, RPL21, RPL22, RPL28, RPL3, RPL31, RPL6, RPL7, RPL7A, RPLP0, RPLP1, RPLP2, RPN2, RPS13, RPS17, RPS19, RPS3,
RPS3A, RPS6, RPS7, RPS8, SAG, SCYL2, SDC3, SDHA, SERBP1, SF3B1, SF3B2, SF3B3, SFPQ, SNRPD1, SNRPD2, SPIN1, SPIN3, SPINDOC, SPTAN1, SPTBN1, SRRM2, STK38, SUMO1, TAB1, TAF1,
TCOF1, THRAP3, TMOD3, TRIM28, TRPV4, TUBA1A, TUBA1C, TUBA3C, TUBA4A, TUBA8, TUBB2A, TUBB3, TUBB4A, TUBB4B, UBA52, UBB, UBR5, VIM, VPS35, WDR26, WDR77, XRCC5, XRCC6, YBX1, YBX3,
YWHAB, YWHAE, YWHAG, YWHAH, YWHAQ, ZRANB2

Link: http://www.ncbi.nlm.nih.gov/gene/4820
